Organism: Homo sapiens
Source: Enrichr library Rare Diseases AutoRIF Gene Lists
Set type: genes associated with a disease
Resource: https://amp.pharm.mssm.edu/geneshot/

Genes (141):
- APOB (apolipoprotein B)
- VEGFA (vascular endothelial growth factor A)
- MTOR (mechanistic target of rapamycin kinase)
- LTB (lymphotoxin beta)
- EPHX1 (epoxide hydrolase 1)
- CASP7 (caspase 7)
- MPO (myeloperoxidase)
- SYVN1 (synoviolin 1)
- TF (transferrin)
- KIT (KIT proto-oncogene, receptor tyrosine kinase)
- CASP4 (caspase 4)
- CFI (complement factor I)
- BCR (BCR activator of RhoGEF and GTPase)
- SARS1 (seryl-tRNA synthetase 1)
- C6 (complement C6)
- MARS1 (methionyl-tRNA synthetase 1)
- EDEM1 (ER degradation enhancing alpha-mannosidase like protein 1)
- MED1 (mediator complex subunit 1)
- OSM (oncostatin M)
- RAN (RAN, member RAS oncogene family)
- IDUA (alpha-L-iduronidase)
- ATM (ATM serine/threonine kinase)
- ITCH (itchy E3 ubiquitin protein ligase)
- HP (haptoglobin)
- PAH (phenylalanine hydroxylase)
- TG (thyroglobulin)
- C4B (complement C4B (Chido/Rodgers blood group))
- C5 (complement C5)
- FURIN (furin, paired basic amino acid cleaving enzyme)
- MARCO (macrophage receptor with collagenous structure)
- AGA (aspartylglucosaminidase)
- TLE5 (TLE family member 5, transcriptional modulator)
- FOS (Fos proto-oncogene, AP-1 transcription factor subunit)
- AHR (aryl hydrocarbon receptor)
- LCN2 (lipocalin 2)
- PIM3 (Pim-3 proto-oncogene, serine/threonine kinase)
- ARC (activity regulated cytoskeleton associated protein)
- APC (APC regulator of Wnt signaling pathway)
- SELENOS (selenoprotein S)
- ATF6 (activating transcription factor 6)
- CFTR (CF transmembrane conductance regulator)
- SRL (sarcalumenin)
- HHIP (hedgehog interacting protein)
- CD14 (CD14 molecule)
- EPCAM (epithelial cell adhesion molecule)
- MAL (mal, T cell differentiation protein (MAL blood group))
- ATG5 (autophagy related 5)
- A2M (alpha-2-macroglobulin)
- UBC (ubiquitin C)
- LDLR (low density lipoprotein receptor)
- SERPINA5 (serpin family A member 5)
- C1S (complement C1s)
- CFP (complement factor properdin)
- TNF (tumor necrosis factor)
- TERT (telomerase reverse transcriptase)
- NFE2L2 (NFE2 like bZIP transcription factor 2)
- HNF1A (HNF1 homeobox A)
- CXCR4 (C-X-C motif chemokine receptor 4)
- GPT (glutamic--pyruvic transaminase)
- JAG1 (jagged canonical Notch ligand 1)
- VCP (valosin containing protein)
- HMOX1 (heme oxygenase 1)
- SHBG (sex hormone binding globulin)
- ICAM1 (intercellular adhesion molecule 1)
- PIM1 (Pim-1 proto-oncogene, serine/threonine kinase)
- ADRB2 (adrenoceptor beta 2)
- CREM (cAMP responsive element modulator)
- C3 (complement C3)
- SLPI (secretory leukocyte peptidase inhibitor)
- F2 (coagulation factor II, thrombin)
- SERPINE2 (serpin family E member 2)
- RELA (RELA proto-oncogene, NF-kB subunit)
- TGFB1 (transforming growth factor beta 1)
- PPARGC1A (PPARG coactivator 1 alpha)
- CD4 (CD4 molecule)
- RHO (rhodopsin)
- HLCS (holocarboxylase synthetase)
- PIP (prolactin induced protein)
- CEACAM5 (CEA cell adhesion molecule 5)
- PGC (progastricsin)
- ADAM17 (ADAM metallopeptidase domain 17)
- HAMP (hepcidin antimicrobial peptide)
- TTPA (alpha tocopherol transfer protein)
- GAL (galanin and GMAP prepropeptide)
- ABCB4 (ATP binding cassette subfamily B member 4)
- ABO (ABO, alpha 1-3-N-acetylgalactosaminyltransferase and alpha 1-3-galactosyltransferase)
- CASP3 (caspase 3)
- BECN1 (beclin 1)
- MSC (musculin)
- CASP6 (caspase 6)
- BOLL (boule RNA binding protein)
- ADA (adenosine deaminase)
- BPI (bactericidal permeability increasing protein)
- GSTP1 (glutathione S-transferase pi 1)
- TYR (tyrosinase)
- TFEB (transcription factor EB)
- CIC (capicua transcriptional repressor)
- MAG (myelin associated glycoprotein)
- VIT (vitrin)
- BAD (BCL2 associated agonist of cell death)
- OPTN (optineurin)
- CHRNA3 (cholinergic receptor nicotinic alpha 3 subunit)
- PVR (PVR cell adhesion molecule)
- POR (cytochrome p450 oxidoreductase)
- AFP (alpha fetoprotein)
- CCL2 (C-C motif chemokine ligand 2)
- POMC (proopiomelanocortin)
- SERPING1 (serpin family G member 1)
- PIM2 (Pim-2 proto-oncogene, serine/threonine kinase)
- GCG (glucagon)
- ULK1 (unc-51 like autophagy activating kinase 1)
- FAS (Fas cell surface death receptor)
- GPI (glucose-6-phosphate isomerase)
- HEBP1 (heme binding protein 1)
- XBP1 (X-box binding protein 1)
- IL10 (interleukin 10)
- HFE (homeostatic iron regulator)
- NOS3 (nitric oxide synthase 3)
- HLA-B (major histocompatibility complex, class I, B)
- AMFR (autocrine motility factor receptor)
- APOE (apolipoprotein E)
- CTSG (cathepsin G)
- MMP2 (matrix metallopeptidase 2)
- CRP (C-reactive protein)
- MAN1B1 (mannosidase alpha class 1B member 1)
- SQSTM1 (sequestosome 1)
- POLE (DNA polymerase epsilon, catalytic subunit)
- TGFB2 (transforming growth factor beta 2)
- CASP9 (caspase 9)
- APP (amyloid beta precursor protein)
- FAP (fibroblast activation protein alpha)
- FH (fumarate hydratase)
- SERPINA1 (serpin family A member 1)
- MMP9 (matrix metallopeptidase 9)
- G6PD (glucose-6-phosphate dehydrogenase)
- HCCS (holocytochrome c synthase)
- ATP7B (ATPase copper transporting beta)
- NOTCH1 (notch receptor 1)
- FEV (FEV transcription factor, ETS family member)
- KY (kyphoscoliosis peptidase)
- SERPINI1 (serpin family I member 1)

Gene set: Alpha 1-antitrypsin deficiency
